FOXN4 (forkhead box N4)
Homo sapiens, ChEA3 tissue library, heart

Content: genes co-expressed with the factor in samples of this tissue

Co-expressed genes (299):
CDCA3, GTSE1, FOXM1, APLNR, KLF1, ESPL1, CLN6, CENPM, UBE2C, H2AX, MYBL2, MACROH2A2, DDX11, LMNB1, CNTFR, CCNB2, FANCA, KIF4A, TYMS, SACK1D, POLE, SPAG5, CTTNBP2, SPSB4, CDC25A,
CDC25C, CIT, NINL, PTTG1, HIC2, SRSF2, KIF20A, CDCA8, TULP1, KIFC1, RAD54L, NUP210, GINS1, LRRC4, DTYMK, EZH2, CDCA7, DPYSL5, NCAPH, E2F1, MCM2, MEX3A, KCTD15, PLK1, CDC20,
RRM2, POLA2, HAPLN4, EFS, TK1, GINS2, MSI1, LEF1, PATZ1, E2F2, NLGN3, CDCA5, CCNA2, HJURP, MCM7, TIMELESS, ZWINT, HASPIN, WDR86, CDC6, TEDC2, LIG1, LMNB2, BUB1B, CBLN2,
DUSP5, TCF7, LYPD6, VANGL2, NETO1, RIBC2, GGT3P, TCF3, RACGAP1, MCM10, BMPER, FBXO5, GPR19, RFC5, ARHGAP19, TTLL4, CDC45, INAVA, RNASEH2A, FANCD2, DTL, CCNB1, CDCA4, RADIL, GGT2P,
SCML2, SDK2, KIF2C, SAPCD2, MDK, EPHB2, DBF4B, STOX1, RMI2, IQGAP3, PBX4, CHTF18, CEP72, KIF22, PRIM1, PAFAH1B3, SMARCD1, HMGB3, TMSB15A, DDIAS, LRRTM1, IGSF3, CGNL1, CSRP2, P3H2,
CENPH, SYT9, CELF3, MCM3, MYCN, KIF23, NKAIN1, DGKI, MCM6, ZBTB39, ALX1, POC1A, RPL7AP33, THPO, H2AZ1, TRAIP, NRM, AC009014.3, ACP3, SKA1, PKMYT1, PSRC1, DNMT3A, FANCI, FBN3,
BORA, SPMIP5, ZNF48, HROB, ARID1A, SPC24, CHRNA3, SFPQ, COL2A1, AURKA, GGTLC5P, LHX1, UNG, PASK, ORC1, KDM1A, PRC1, LRIG3, DEPDC1B, AMER3, LIX1, BCL9, NEMP1, DLGAP5, ZMYM3,
FGFR3, SOX11, ACP4, RCOR2, CHRNB4, TGIF2, HMGB2, SMARCA4, SHISAL2B, ZC4H2, RP11-153M3.1, ABCB11, EEF1G, CKS1B, SLC5A6, SKA3, PAQR8, MIR1915HG, AAAS, RP11-615I2.3, PAICS, RFWD3, PLK4, NELFA, SCT,
SALL1, FBL, C1orf226, KIF18A, RUVBL1, SINHCAF, NUF2, MYOCD, GPC2, SRSF7, EFNB3, STIL, KPNA2, ARHGAP42, GLI3, RP11-501C14.7, HUNK, RFC3, TANC2, SYNGR4, SLC30A3, NUP62, EXO1, HPDL, RIPPLY2,
ARSDP1, GATA6, TEKT2, KCNA1, PIMREG, RP11-175P13.3, RNPS1, CHEK1, UGT3A2, NONO, CDC7, SLC6A2, SACK1H, NTRK1, TMPO, KDM2B, TRIM36, RPL7A, UHRF1, SMARCB1, E2F8, PROKR1, SHROOM2, CENPV, GAS2L1P2,
CTD-2369P2.12, PFAS, TPX2, NCAPG, GMNN, CACNA2D2, SIAH3, RPL18, SSRP1, RPS15, CCNF, ARHGAP39, HMGA2, SHD, TEAD2, RP11-554D14.4, DOT1L, TTI1, CHAF1B, GCK, BUB1, FSCN1, AUNIP, RPSA, DCAKD,
KEL, FXYD6, LRRC63, COL9A2, LAMA1, TRIP13, CTCF, ZNF608, MSH5, TSPYL3, SALL3, PSMC3IP, ESPNP, GREB1, EFNA2, ZNRF3, CCNJ, FZD10, PLAGL2, NKX3-1, DNAJC19P8, NUP85, TRIM28, EPHB3
